# positive regulation of neuroinflammatory response

Organism: Homo sapiens
Source: Gene Ontology annotations
Aspect: biological process
Evidence codes: IDA direct assay; IEA electronic annotation; IMP mutant phenotype; ISS sequence or structural similarity; TAS traceable author statement

Any process that activates or increases the frequency, rate or extent of neuroinflammatory response.

Genes annotated directly (12):
- MAPK3 (mitogen-activated protein kinase 3): involved in, IDA PMID:24854121; ISS; IEA
- PLCG2 (phospholipase C gamma 2): involved in, IMP (occurs in mature microglial cell) PMID:32514138
- IL6 (interleukin 6): involved in, TAS PMID:26753638
- TNF (tumor necrosis factor): involved in, TAS PMID:22277195; TAS PMID:26753638
- IL18 (interleukin 18): involved in, TAS PMID:26753638
- CCR1 (C-C motif chemokine receptor 1): involved in, ISS
- MIR142 (microRNA 142): involved in, ISS (occurs in cerebral cortex); ISS PMID:28100738
- MMP8 (matrix metallopeptidase 8): involved in, IEA; ISS (occurs in microglial cell; regulates tumor necrosis factor production; occurs in microglial cell; regulates nitric oxide production involved in inflammatory response) PMID:25049354
- MIR206 (microRNA 206): involved in, IDA (occurs in microglial cell) PMID:27277332
- IL33 (interleukin 33): involved in, TAS PMID:26753638
- IL1B (interleukin 1 beta): involved in, TAS PMID:26753638
- TREM2 (triggering receptor expressed on myeloid cells 2): involved in, IEA

Genes annotated directly: involved in, ISS; IEA (4):
CCL5, MAPK1, NUPR1, TTC1

Complexes and other annotated entities (1):
- Amyloid-beta protein 42 oligomeric complex: involved in, IDA (occurs in microglial cell; part of microglial cell activation) PMID:28912710

Further genes annotated to more specific terms (5):
- CCL3 (C-C motif chemokine ligand 3)
- STAP1 (signal transducing adaptor family member 1)
- TAFA3 (TAFA chemokine like family member 3)
- LRRK2 (leucine rich repeat kinase 2)
- TTBK1 (tau tubulin kinase 1)

Identifier: GO:0150078
Parent terms: is a positive regulation of inflammatory response; is a regulation of neuroinflammatory response
Regulates: positively regulates neuroinflammatory response
Child terms with annotated genes: positive regulation of astrocyte activation (2); positive regulation of microglial cell activation (8)
